Organism: Homo sapiens
Source: DISEASES (Jensen lab), knowledge channel; confidence from 1 to 5

Genes annotated directly: confidence 5, MedlinePlus | confidence 4, UniProtKB-KW (18):
- ACP4 (acid phosphatase 4)
- AMBN (ameloblastin)
- AMELX (amelogenin X-linked)
- AMTN (amelotin)
- DLX3 (distal-less homeobox 3)
- ENAM (enamelin)
- FAM20A (FAM20A golgi associated secretory pathway pseudokinase)
- GPR68 (G protein-coupled receptor 68)
- ITGB6 (integrin subunit beta 6)
- KLK4 (kallikrein related peptidase 4)
- LAMB3 (laminin subunit beta 3)
- MMP20 (matrix metallopeptidase 20)
- ODAPH (odontogenesis associated phosphoprotein)
- RELT (RELT TNF receptor)
- SACK1H (scaffolding CK1 anchoring protein H)
- SLC24A4 (solute carrier family 24 member 4)
- SP6 (Sp6 transcription factor)
- WDR72 (WD repeat domain 72)

Genes annotated directly: confidence 4, UniProtKB-KW (7):
- ROGDI (rogdi atypical leucine zipper)
- SLC13A5 (solute carrier family 13 member 5)
- CNNM4 (cyclin and CBS domain divalent metal cation transport mediator 4)
- PEX6 (peroxisomal biogenesis factor 6)
- PEX1 (peroxisomal biogenesis factor 1)
- SLC10A7 (solute carrier family 10 member 7)
- LTBP3 (latent transforming growth factor beta binding protein 3)

Genes annotated directly: confidence 5, MedlinePlus (7):
- LAMC2 (laminin subunit gamma 2)
- ARHGAP6 (Rho GTPase activating protein 6)
- KLF14 (KLF transcription factor 14)
- COL17A1 (collagen type XVII alpha 1 chain)
- LAMA3 (laminin subunit alpha 3)
- COL7A1 (collagen type VII alpha 1 chain)
- DSPP (dentin sialophosphoprotein)

Term: ICD10:K00
